Organism: Macaca mulatta
Source: Gene Ontology annotations
Aspect: biological process
Evidence codes: IEA electronic annotation

Genes annotated directly: involved in, IEA (6):
NR1H3 CLU WFS1 ALOX5 AQP11 LPCAT3

Further genes annotated to more specific terms (28):
- AKT1 (AKT serine/threonine kinase 1)
- AKT2 (AKT serine/threonine kinase 2)
- AKT3 (AKT serine/threonine kinase 3)
- ATF6B (activating transcription factor 6 beta)
- BCL2L1 (BCL2 like 1)
- BFAR (bifunctional apoptosis regulator)
- CREB3 (cAMP responsive element binding protein 3)
- DDRGK1 (DDRGK domain containing 1)
- HERPUD1 (homocysteine inducible ER protein with ubiquitin like domain 1)
- HSPA5 (heat shock protein family A (Hsp70) member 5)
- HYOU1 (hypoxia up-regulated 1)
- LRRK2 (leucine rich repeat kinase 2)
- NCK1 (NCK adaptor protein 1)
- NCK2 (NCK adaptor protein 2)
- OPA1 (OPA1 mitochondrial dynamin like GTPase)
- PARK7 (Parkinsonism associated deglycase)
- PRKN (parkin RBR E3 ubiquitin protein ligase)
- PTPN1 (protein tyrosine phosphatase non-receptor type 1)
- SGTA (small glutamine rich tetratricopeptide repeat co-chaperone alpha)
- SVIP (small VCP interacting protein)
- SYVN1 (synoviolin 1)
- TMBIM6 (transmembrane BAX inhibitor motif containing 6)
- UBXN1 (UBX domain protein 1)
- UBXN2A (UBX domain protein 2A)
- UFL1 (UFM1 specific ligase 1)
- USP14 (ubiquitin specific peptidase 14)
- USP25 (ubiquitin specific peptidase 25)
- XBP1 (X-box binding protein 1)

GO term: negative regulation of response to endoplasmic reticulum stress
Any process that stops, prevents or reduces the frequency, rate or extent of a response to endoplasmic reticulum stress.
Identifier: GO:1903573
Synonyms: down regulation of cellular response to endoplasmic reticulum stress; down regulation of ER stress response; down regulation of response to endoplasmic reticulum stress; down regulation of response to ER stress; down-regulation of cellular response to endoplasmic reticulum stress; down-regulation of ER stress response
Parent terms: is a negative regulation of cellular process; is a negative regulation of response to stimulus; is a regulation of response to endoplasmic reticulum stress
Regulates: negatively regulates response to endoplasmic reticulum stress
Child terms with annotated genes: negative regulation of endoplasmic reticulum unfolded protein response (13); negative regulation of endoplasmic reticulum stress-induced intrinsic apoptotic signaling pathway (13); negative regulation of ERAD pathway (7)
